Disease: pyridoxamine 5'-phosphate oxidase deficiency
Species: Rattus norvegicus
Database: Alliance of Genome Resources disease annotations
Description: A vitamin metabolic disorder characterized by vitamin B6 deficienc resulting in neonatal-onset of severe seizures that can be controlled with pyridoxal 5'-phosphate treatment that has material basis in homozygous or compound heterozygous mutation in PNPO on 17q21.32.
Identifier: DOID:0111329
Synonyms: PNPOD; PNPO deficiency; PNPO-Related Neonatal Epileptic Encephalopathy; Pyridoxal 5'-Phosphate-Dependent Epilepsy; pyridoxal phosphate-dependent seizures; pyridoxal phosphate-responsive seizures
Parent terms: is a vitamin metabolic disorder; is a epilepsy; is a Brain Hypoxia-Ischemia; is a Metabolic Brain Diseases
Evidence codes: IEA electronic annotation

Associated genes (1):
- Pnpo (pyridoxamine 5'-phosphate oxidase): implicated via orthology, IEA based on PNPO (Hsa), pnpo (Dre), sgll (Dme)
